Organism: Escherichia coli K-12
Source: Gene Ontology annotations
Aspect: biological process
Evidence codes: IMP mutant phenotype

Genes annotated directly (2):
- bssS: involved in, IMP PMID:16597943
- dgcT (putative diguanylate cyclase DgcT): acts upstream of or within, IMP PMID:23202856

Further genes annotated to more specific terms (53):
ackA, cdgI, dgcC, dgcF, dgcI, dgcJ, dgcM, dgcN, dgcP, dgcQ, dgcZ, dosC, elfA, elfG, fimA, fimF, fimG, fimH, fimI, pgaD, rcsB, sfmA, sfmF, sfmH, yadC,
yadK, yadL, yadM, yadN, ybgD, ycbU, ycbV, ychH, ydeI, ydeQ, ydeR, ydeS, yeeJ, yehA, yehD, yfaL, yfcP, yfcQ, yfcR, yfcV, ygiL, ygiW, yhcN, yjaA, ymdF,
yodD, yraH, yraK

GO term: single-species submerged biofilm formation
A process in which planktonically growing microorganisms of the same species aggregate and grow on solid substrates under the flow of a liquid and produce extracellular polymers that facilitate attachment and matrix formation, resulting in a change in the organisms' growth rate and gene transcription.
Identifier: GO:0090609
Parent terms: is a single-species biofilm formation; is a submerged biofilm formation
Child terms with annotated genes: cell adhesion involved in single-species biofilm formation (45); single-species biofilm formation on inanimate substrate (8)
